Gene list: HP_SEVERE_COMBINED_IMMUNODEFICIENCY
Species: Homo sapiens
Database: MSigDB 2026.2.Hs, Human Phenotype Ontology
Description: Severe combined immunodeficiency. A type of primary immune deficiency that is characterized by a more severe defect in both the T- and B-lymphocyte systems. [https://orcid.org/0000-0002-0736-9199]
Exact source: HP:0004430

Members (23):
ADA AK2 BCL11B CD3D CHD7 DCLRE1C EXTL3 IL2RG IL7R JAK3 LIG4 MTHFD1 NUDCD3 PGM3 PI4KA PNP POLD3 PRKDC PSMB10 RAG1 RAG2 RMRP TTC7A
